Cell type: Mesenchymal stromal cell, Brain
Species: Homo sapiens
Database: CellMarker 2.0
Cell Ontology: CL:2000061
Papers: Cardiac Nestin + Mesenchymal Stromal Cells Enhance Healing of Ischemic Heart through Periostin-Mediated M2 Macrophage Polarization. Molecular therapy : the journal of the American Society of Gene Therapy 2020 (PMID 31991111) | Identification of neuroblastoma cell lines with uncommon TAZ +/mesenchymal stromal cell phenotype with strong suppressive activity on natural killer cells. Journal for immunotherapy of cancer 2021 (PMID 33452207)
Tissue: Brain
Condition: normal

Marker genes (10):
- CD44 (CD44 molecule (IN blood group)): experiment (PMID 31991111)
- NT5E (5'-nucleotidase ecto): reported as CD73; experiment (PMID 33452207)
- VCAM1 (vascular cell adhesion molecule 1): reported as CD106; experiment (PMID 31991111)
- ITGAV (integrin subunit alpha V): reported as CD51; experiment (PMID 31991111)
- MCAM (melanoma cell adhesion molecule): reported as CD146; experiment (PMID 33452207)
- ITGB1 (integrin subunit beta 1): reported as CD29; experiment (PMID 31991111, 33452207)
- Nestin: experiment (PMID 31991111)
- THY1 (Thy-1 cell surface antigen): reported as CD90; experiment (PMID 33452207)
- CASP3 (caspase 3): experiment (PMID 31991111)
- ENG (endoglin): experiment (PMID 33452207)
